Bone Marrow-L2-CD8 Effector 1
Homo sapiens, Enrichr library Azimuth 2023

Set type: marker genes of a cell type
Resource: https://azimuth.hubmapconsortium.org/

Genes (9):
- IFNG (interferon gamma)
- TIGIT (T cell immunoreceptor with Ig and ITIM domains)
- CCL4L2 (C-C motif chemokine ligand 4 like 2)
- GZMK (granzyme K)
- XCL2 (X-C motif chemokine ligand 2)
- CD8B (CD8 subunit beta)
- XCL1 (X-C motif chemokine ligand 1)
- CD160 (CD160 molecule)
- CD8A (CD8 subunit alpha)
